Organism: Homo sapiens
Source: Harmonizome dataset DISEASES Experimental Gene-Disease Association Evidence Scores
Set type: disease
Association: gene-disease associations by integrating evidence from experimental studies
Measurement: genetic association by data aggregation from genome-wide association and other genetic association studies

Genes (399):
SLC2A9, HLA-B, MICA, ABCG2, HLA-DRB1, NOTCH4, HLA-DQA1, PRRC2A, CFB, BRD2, HLA-DOB, TNXB, LY6G6F, ABHD16A, PDZK1, HLA-C, HSPA1L, PRRT1, SLC17A3, ERAP1, ATF6B, SLC22A11, SLC44A4, INHBC, TRIM26,
PBX2, RNF5, SKIC2, KRTCAP2, TRIM46, EHMT2, WHR1, ARID5B, IL23R, MAP4K2, HNF4G, HLF, A1CF, AIF1, SFMBT1, TRIM31, ATAT1, VEGFA, NFKBIE, TRIM40, PSMB9, C6orf47, PSORS1C1, IGF1R, NEU1,
ZNF99, AFF3, ZFP57, POU5F1, PLD4, HLA-DPA1, MICB, SLC17A1, MUC21, IP6K3, HLA-E, TRIM15, UBE2Q2, OVOL1, HLA-A, ANXA3, PPP1R11, BAZ1B, PSMB8, PUS10, LY6G5C, LTBR, MUCL3, KIF21B, ATXN2,
RPP21, ANKRD55, IL2RA, DOT1L, R3HDM2, CCR6, POLR1H, TMEM171, TNPO3, NRXN2, SF1, RUNX3, HLA-DPB1, HLA-DOA, C6orf15, DHX16, HLA-G, CSF2, BAG6, NFKBIL1, SPATA31F1, SPRED2, BCL2L15, REL, PDE2A,
CCSER2, NFAT5, EDIL3, SGK1, MLN, RREB1, HLA-DPB2, GCKR, ITPR3, HSD17B8, SLC22A12, ABCF1, ZNF518B, CD40, AIRE, PRKAG2, RTKN2, GNL3, GPANK1, CARMIL1, STC1, BCAS3, ATP8A1, SLC16A9, B3GNT1,
IER3, CTLA4, LRRC18, TNF, PTPN2, KIFC1, WDFY4, ORC4, SEC24B, IL12B, UQCC2, MCF2L, OCA2, CCL27, PHF19, PADI4, ANO6, CD83, H2BC5, MLXIP, CCL21, BAZ1A, MACIR, PTPN22, PSMA4,
TREML4, ABT1, SPSB1, ZKSCAN4, FAM107A, TBKBP1, C5, CNTFR, NFIA, DUS4L, CDSN, DOK6, MCTP1, NKAPL, HNF1A, ZSCAN26, COG5, RIPOR2, KIF5A, PPP1R10, PYGM, ANTXR2, CDH12, BATF, MALRD1,
RAB14, MMEL1, RIT2, INSR, CERS2, GALNT18, PPM1H, TIMMDC1, CLSTN2, NRXN1, MDGA2, ENOX1, ADPGK, OR2H1, SLC7A1, CCNG2, JMJD1C, TRPS1, TRAF1, COL11A2, GNL1, APOM, QRICH2, CPXM1, LTA,
PGBD1, ZNF175, MAS1L, PTGER4, SLC6A11, LOC401324, CTIF, REEP3, B4GALT1, GDAP1, PDS5A, OLIG3, AGPAT5, PRKCH, RPS18, PHACTR3, ASB15, PAPOLA, RNASET2, IL1R1, GRHL2, STXBP6, OTUD7A, SUPT3H, N4BP1,
ZSCAN9, H1-3, CLDN24, FRK, FAM169BP, FGF5, BCOR, ETFA, FADS2, PAX5, ISG20, PCDH15, ETS1, FADS1, CYP4F22, NTN1, RCHY1, MLLT3, CCDC162P, FGFR2, ZPBP2, BICD1, CDH6, PRICKLE1, SNAPC4,
PCM1, RBM38, ZNF165, SLC22A7, CEP128, OR13C8, DDX39B, VTCN1, BTN2A1, IL6R, CRIP3, DDHD1, GABARAPL3, SLC30A10, GRIN2A, IL11RA, PJA2, STAT4, MC4R, ZKSCAN8, IL2RB, SLC17A2, NRG3, ARHGEF3, CEP43,
HRH2, CD247, USP2, LONRF2, LOC399716, UBE2E3, TRIM27, SLC30A1, CAST, TBX5, RPLP1, TNFAIP3, PDE3A, MGAT5, GCH1, CTNNA3, SLC10A2, PRKN, SMIM21, ARID1B, TAPBP, PLA2G4A, TMPO, MAP2K6, BMPR2,
EGR2, CNTNAP4, GAD1, KLF7, OR2B6, BTN1A1, SHF, TMEM121, LEMD2, DCLRE1C, DAXX, KCNJ3, OLFML3, LACC1, UBASH3A, DAB2, FTO, CDK6, MYO18B, DNAI1, OR5V1, UHRF2, UNC5C, CACNG4, PRKCB,
MAGI3, KCNMB2, SLCO1C1, METTL6, SIGLEC6, BLTP1, ZBTB38, BLK, WDR1, TENM2, MRPS31, VSTM4, ENHO, BTN3A3, RBFOX2, TAGAP, SH2B3, NCALD, DSCAM, TUT7, SALL3, PAPOLG, GALC, SLC48A1, SLC71A2,
ZMYM4, PPP1R18, HMG20A, GPX3, ALPL, FOXO1, SULT1C3, TRHDE, ADGRA1, GSN, NRM, SFTA2, HSPA14, TNR, EMILIN2, PARD3B, ATE1, ZDBF2, PTPRJ, AHR, HLA-DMA, CDNF, EIF4E3, NYAP2, SLC17A8,
ERBB4, ARHGAP26, HSP90AA6P, DACH1, MMP16, SHKBP1, C9orf152, PTMAP5, CSF2RB, RASSF8, CELF2, PHTF1, NPAT, TNFRSF11B, FAM135B, DEPDC5, HLA-DQA2, PRSS16, YTHDC2, CALCOCO1, RSBN1, TMEM135, PADI2, CD2

Gene list: bone inflammation disease
A bone disease that results_in inflammation of the located_in bone. (Human Disease Ontology, DOID_3342)
